Relations of Homo sapiens CYP2J2 in curated interaction databases, through Pathway Commons

CYP2J2 interacts with DVL2 (BioGRID) [PMID 34299191]; DYNC1LI2 (BioGRID) [PMID 33961781]; ECPAS (BioGRID) [PMID 33961781]; ELOC (IntAct/BioGRID) [PMID 21988832]; ERGIC2 (BioGRID) [PMID 33961781]; HNF4A (BIND) [PMID 14988562]; LNPEP (BioGRID) [PMID 33961781]; LRBA (BioGRID) [PMID 33961781]; MINDY2 (IntAct/BioGRID) [PMID 26186194, 28514442, 33961781]; MT-ND5 (BioGRID) [PMID 33961781]; NDUFA12 (BioGRID) [PMID 33961781]; NDUFA7 (BioGRID) [PMID 33961781]; NDUFB3 (BioGRID) [PMID 33961781]; NDUFB5 (BioGRID) [PMID 33961781]; NDUFB8 (BioGRID) [PMID 33961781]; NDUFB9 (BioGRID) [PMID 33961781]; NDUFS4 (BioGRID) [PMID 33961781]; NDUFV3 (BioGRID) [PMID 33961781]; NELFB (BioGRID) [PMID 33961781]; NELFE (BioGRID) [PMID 33961781]; PDE4DIP (BioGRID) [PMID 33961781]; PKD2 (BioGRID) [PMID 33961781]; SUN2 (BioGRID) [PMID 33961781]; TBL1XR1 (BioGRID) [PMID 33961781]; TIPIN (BioGRID) [PMID 33961781].
CYP2J2 interacts with TTYH3 (BioGRID) [PMID 33961781]; USP25 (BioGRID) [PMID 33961781]; VPS28 (BioGRID) [PMID 33961781]; ZBTB25 (IntAct/BioGRID) [PMID 21988832].